Gene set: flavonoid glucuronidation
Species: Homo sapiens
Database: Harmonizome dataset GO Biological Process Annotations 2015
Description: The modification of a flavonoid by the conjugation of glucuronic acid. The resultant flavonoid glucuronosides are often much more water-soluble than the precursor. (Gene Ontology, GO_0052696)
Link: http://amigo.geneontology.org/amigo/term/GO:0052696
Set type: biological process

Genes (20):
UGT2B4, UGT1A6, UGT3A2, UGT8, UGT1A8, UGT1A7, UGT1A9, UGT3A1, UGT1A1, UGT1A5, UGT1A3, UGT2B11, UGT2A3, UGT1A10, UGT2B15, UGT1A4, UGT2B17, UGT2B28, UGT2B7, UGT2B10
